Organism: Danio rerio
Source: Alliance of Genome Resources disease annotations
Evidence codes: IEA electronic annotation

Associated genes (2):
- ccr2 (C-C motif chemokine receptor 2): implicated via orthology, IEA based on CCR5 (Hsa)
- ccr11.1 (chemokine (C-C motif) receptor 11.1): implicated via orthology, IEA based on CCR5 (Hsa)

Disease: type 1 diabetes mellitus 22
A type 1 diabetes mellitus that has material basis in mutation of the CCR5 gene on chromosome 3p21.31.
Identifier: DOID:0110759
Synonyms: IDDM22; insulin-dependent diabetes mellitus 22; T1D22
Parent terms: is a type 1 diabetes mellitus
